Set: MP_ABNORMAL_RETROTYMPANIC_PROCESS_MORPHOLOGY
Species: Mus musculus
Database: MSigDB 2026.2.Mm, Mammalian Phenotype Ontology
Description: any structural anomaly of the posterior extension of the squamosal bone that lies just above the incus
Exact source: MP:0030119

Members (5):
Bmper, Fgfr1, Foxi3, Hmx1, Hoxa2
